# resistance to chemicals: increased (azoxystrobin)

Organism: Saccharomyces cerevisiae S288C
Source: Saccharomyces Genome Database phenotype annotations

Genes whose perturbation gives this phenotype (1):
- COB (cytochrome b): reduction of function, classical genetics PMID:15153117

Parent terms: is a resistance to chemicals: increased
